sodium ion import across plasma membrane
Macaca mulatta, Gene Ontology annotations

The directed movement of sodium ions from outside of a cell, across the plasma membrane and into the cytosol.

Identifier: GO:0098719
Synonyms: sodium import; sodium ion import into cell
Parent terms: is a sodium ion transmembrane transport; is a inorganic cation import across plasma membrane
Aspect: biological process
Evidence codes: IBA biological aspect of ancestor; IEA electronic annotation

Genes annotated directly (2):
- SLC9A1 (solute carrier family 9 member A1): involved in, IBA; IEA
- SLC9A3 (solute carrier family 9 member A3): involved in, IBA; IEA

Genes annotated directly: involved in, IBA (8):
SLC9A4, SLC9A7, SLC9C1, SLC9A9, SLC9A5, SLC9C2, SLC9A6, SLC9A2

Genes annotated directly: involved in, IEA (11):
SCNN1D SCNN1A SLC8A1 TRPM4 SLC5A2 SCNN1G HCN2 SLC5A1 SLC6A1 HCN4 SCNN1B
